Organism: Homo sapiens
Source: Harmonizome dataset TISSUES Text-mining Tissue Protein Expression Evidence Scores
Set type: tissue
Association: protein-tissue associations from automated text-mining of biomedical literature
Measurement: association by text-mining

Genes (137):
IL11, DEFB105B, ZCCHC7, IL6, IGHV1-2, POU2AF1, HNRNPLL, MYC, ELL2, PAX5, ENTPD4, CD79A, ALB, DACH2, RELB, HIPK1, LONP1, CLCF1, GABARAP, GPT, PGPEP1, RPS3, DCAF6, AHCY, SDC1,
UNG, NFYB, IGHV4-34, LGALS7, EBF1, INA, TRAF4, FAS, BACH2, RNF34, CNTN3, TRIM24, CRB1, NFYA, RELA, SCGB1D1, IL6R, PAX2, FN1, STAT3, TAC3, IL2, YAP1, THY1, TRAF2,
PADI4, MIP, PCDH11Y, MAP4K5, LPO, PCDH11X, SEM1, PRDM1, IGLV7-43, TNR, ANXA6, DACH1, DAP, SRRM1, TRAF1, SPI1, KLK15, CRLF1, IL4, INS, FST, ETV6, TCN2, IGH, TFRC,
SLC3A2, BDKRB1, CSF3R, LTB4R, FOXG1, IGHV5-51, CXCL9, KITLG, BDKRB2, CEACAM6, HCK, TF, CD8B, NBPF10, CSF2, TEF, IARS1, CNTN2, ITGA4, PNMA2, CDA, KMT2A, YY1, PPY, BIRC2,
RBPJ, ADA, CEACAM1, DES, DIABLO, BIRC3, SPTA1, APAF1, TRAF6, PLA2G2A, LPL, RPS6, CHEK1, CADM1, TP53, PPP1R12A, LMNA, SSB, GCG, HPRT1, F8, LTA, CD19, CD40, SERPINB1,
IFNA2, LGALS4, DNMT3B, ANPEP, ANXA5, PLAT, EZR, TOP1, PLG, IL1RN, XIAP, CD44

Gene list: plasmacytoma cell line
